Organism: Rattus norvegicus
Source: Rat Genome Database disease ontology annotations
Evidence codes: ISO sequence orthology

Genes annotated directly (1):
- Pik3r5 (phosphoinositide-3-kinase, regulatory subunit 5): ISO from OMIM; ISO from ClinVar PMID:25741868

Disease: ataxia-oculomotor apraxia 3
An autosomal recessive cerebellar ataxia that is characterized by poor coordination and balance (ataxia) that worsen over time and that has material basis in homozygous mutation in the PIK3R5 gene on chromosome 17p13.
Identifier: DOID:0060557
Synonyms: AOA3; ataxia with oculomotor apraxia type 3; PIK3R5-RELATED CONDITION
Parent terms: is a autosomal recessive cerebellar ataxia; is a apraxia; is a ataxia telangiectasia; is a Hereditary Eye Diseases
